Parp1 (poly (ADP-ribose) polymerase family, member 1)
Mus musculus, TransmiR v3, ChIP-seq

Level 1: binding at a predicted promoter (1):
mmu-mir-101c

Level 2: binding at a promoter supported by high-throughput data (3):
- mmu-mir-1938
- mmu-mir-706
- mmu-mir-7237
